# ZNF517 (zinc finger protein 517)

Organism: Homo sapiens
Source: ChEA3 tissue library, ovary
Content: genes co-expressed with the factor in samples of this tissue

Co-expressed genes (300):
AHDC1, CSPG4P10, MEGF6, PKD1P1, PPP1R16A, ZFTRAF1, CICP14, EPPK1, CSKMT, MROH6, ARHGAP39, LRPAP1, RHOH, ASPNAT, ARFRP1, FNTB, SCRIB, IRF2BPL, EFEMP2, IFT140, CELSR1, VWA1, GOLGA2P7, DGCR2, CRB2,
DAB2IP, PKD1P6, NEURL4, RP11-1212A22.1, PLXNB1, MAPK15, ZNF512B, MTRNR2L3, TIGD5, PIGQ, GLIS2, TCEA2, LYNX1, TSC2, ULK1, ZBTB46, NRG3, WDR24, ARHGEF17, CPSF1, RBM14-RBM4, NRBP2, SEMA4C, LLGL1, LIMS2,
ZNF707, RP11-152F13.13, RPTOR, NTN1, WNK2, ALKBH4, ADRA2C, UNC5B, RAB40C, NOTCH1, HEY2, IGF2, CTC1, MIB2, SLC33A2, RP13-608F4.5, TMEM8B, LRRC14, NPEPL1, GAK, RGS12, ARVCF, GLI4, FOXO3B, RBMX,
SETD1B, VWCE, ADAMTSL2, TPPP, JRK, GRIK5, ZNF618, SNX21, TMEM39B, EHMT1, WASH3P, RTEL1-TNFRSF6B, PARP10, SLC45A4, PTPN23, PCNX3, FGFRL1, WDR90, LCN12, SCARF2, ABHD16B, ATP13A1, ABCA2, LTBP3, ATN1,
BRD4, CROCC, ANAPC5, SLC27A1, NCOR2, SLC12A7, TRAPPC9, NOTCH3, SGSH, ZSCAN25, ZBTB12, INTS1, MAU2, CDC5L, RXRA, DNAJC5, TIMM29, CASKIN1, ADGRL1, IDUA, CAMKK2, NTN3, TNRC18, VPS51, SNHG33,
TSNARE1, SDHAP2, PRR12, TELO2, RBM38, TSPAN9, WDR6, FOXK1, TTYH3, SAMD10, OBSCN, HCFC1, E4F1, MXD4, EXD3, FLRT1, GPAA1, TNFRSF25, PLXNA1, KDM4B, GATD1, EMC10, TNK2, DIP2A, TNFRSF1A,
LDB1, SRCAP, LSM14B, SOX12, VASN, POLR2A, ACACB, NISCH, HDAC4, HID1, PLXNB2, CRAMP1, ZNF710, DHX30, MOB2, DGKQ, ZSWIM4, PTPRS, NSUN5P1, CLDN3, SPTBN2, GIGYF1, ZDHHC8, WASH6P, TRIM46,
TBC1D24, ARMC5, HDAC10, DIPK1B, DTX2P1, RAI1, CLIP3, PIGL, HSPA7, WDR13, SCN5A, ZMIZ1, H6PD, TMEM201, BEND3, OSBPL2, RFX1, SNED1, NACC2, B4GALNT4, AC127070.1, ZBTB45P1, ADAMTS10, PLXND1, SGSM2,
TBC1D16, TYSND1, LAMA5, BCORL1, SCAP, TLN2, AMDHD2, GTPBP6, TMC5, AP1M1, CTBP1, TAF1D, LRP3, RHBDF1, JAG2, TRRAP, SSPOP, TNS2, GRID2IP, PDGFRB, HGH1, CPSF1P1, SCARA3, TPCN2, RP11-20I23.1,
CEP170B, WDR86, TRIL, UBAP1L, SYNGAP1, CRIPAK, ZNF703, FAM20C, PHLDB1, STAB1, GAL3ST3, ZNF500, RNF207, MROH1, PGAP3, LYPD2, CIMAP1B, HDAC5, MAPK8IP3, GFOD3P, ZNF316, IGSF8, PRKD2, TBC1D17, MED16,
ARRDC1, FCGBP, IGSF9B, DIP2C-AS1, PFKL, ADAMTS7, GAS1, PASK, NAA60, WFS1, WASH2P, AC016739.2, KCNT1, CALHM2, FZD2, SV2B, NKD1, ROR2, SYS1, MGRN1, EFS, CABIN1, DMWD, FAAP100, ZNF213,
RASSF10, HS6ST1P1, EHMT2, ADGRA2, CASKIN2, CNNM4, LTBP4, LRRTM1, HECTD4, TRAPPC5, DMPK, GPR173, ZNF362, EPHB6, CLUHP3, IGSF9, GATD3, PDZD4, LZTR1, ISLR, OPLAH, DENND4B, COMP, LRP5, GEMIN8P3
